Disease: retinal degeneration
Species: Homo sapiens
Database: Rat Genome Database disease ontology annotations
Description: A retinal disease that is characterized by deterioration of the retina caused by the progressive and eventual death of the cells of the retina.
Identifier: DOID:8466
Synonyms: degeneration of retina; retina degeneration; retinal degenerations
Parent terms: is a retinal disease; is a eye degenerative disease
Child terms with annotated genes: Bietti crystalline corneoretinal dystrophy (3); infantile cerebellar-retinal degeneration (2); late-onset retinal degeneration (4); Senior-Loken syndrome 7 (1); Zeitz-Han retinal dystrophy (1); enhanced S-cone syndrome (3); hereditary spastic paraplegia 15 (1); Joubert syndrome 4 (3); Sveinsson chorioretinal atrophy (2); pigmented paravenous chorioretinal atrophy (1); snowflake vitreoretinal degeneration (1); retinitis pigmentosa (275); peripheral retinal degeneration (2); retinal drusen (3); macular degeneration (164); retinoschisis (4); fundus dystrophy (443); High Myopia with Cataract and Vitreoretinal Degeneration (1); Hyaloideoretinal Degeneration of Wagner (2); Choroideremia (3)
Further genes annotated only to more specific terms: 489
Evidence codes: EXP inferred from experiment; IAGP association of genotype and phenotype; IDA direct assay; IMP mutant phenotype; ISO sequence orthology; ISS sequence or structural similarity

Genes annotated directly (101):
- CCR2 (C-C motif chemokine receptor 2): ISO PMID:23022404
- IFT80 (intraflagellar transport 80): EXP from CTD PMID:17468754
- RPGRIP1L (RPGRIP1 like): EXP from CTD PMID:19430481
- CRH (corticotropin releasing hormone): ISO PMID:29713904
- PF4 (platelet factor 4): ISO PMID:29713904
- FCGR1A (Fc gamma receptor Ia): ISO PMID:29713904
- SOD1 (superoxide dismutase 1): EXP from CTD PMID:16741961
- SAXO6 (stabilizer of axonemal microtubules 6): ISS from MouseDO
- C3 (complement C3): ISO PMID:21467172; ISO PMID:21571681
- CARD9 (caspase recruitment domain family member 9): ISO PMID:29713904
- AHI1 (Abelson helper integration site 1): EXP from CTD PMID:20081859
- DMD (dystrophin): disease progression, ISO PMID:10359335
- CCL2 (C-C motif chemokine ligand 2): EXP from CTD PMID:20361964
- RPGR (retinitis pigmentosa GTPase regulator): EXP from CTD PMID:19430481; IAGP from ClinVar PMID:10932196; ISO PMID:15671266
- TTC8 (tetratricopeptide repeat domain 8): ISO from OMIA PMID:22065099
- IMPDH1 (inosine monophosphate dehydrogenase 1): ISO PMID:11875049; ISO PMID:14981049
- MT1X (metallothionein 1X): ISO PMID:23132798
- MYRF (myelin regulatory factor): ISO PMID:31048900
- GLI3 (GLI family zinc finger 3): IAGP from ClinVar PMID:25741868
- ARG2 (arginase 2): EXP from CTD PMID:30618589
- STK38L (serine/threonine kinase 38 like): ISO from OMIA PMID:10409424
- PHLDA1 (pleckstrin homology like domain family A member 1): ISO PMID:29713904
- MFRP (membrane frizzled-related protein): ISO PMID:12140190 | treatment, ISO PMID:22142163
- RIPK3 (receptor interacting serine/threonine kinase 3): ISO PMID:23954861
- GPR179 (G protein-coupled receptor 179): IAGP from ClinVar PMID:22325361
- INHBA (inhibin subunit beta A): ISO PMID:29713904
- PRNP (prion protein (Kanno blood group)): ISO PMID:34781030
- PTPRC (protein tyrosine phosphatase receptor type C): ISO PMID:29713904
- CLCN7 (Cl-/H+ antiporter 7): ISO PMID:11207362
- PAK3 (p21 (RAC1) activated kinase 3): ISO PMID:16505058
- CNNM4 (cyclin and CBS domain divalent metal cation transport mediator 4): IAGP from ClinVar PMID:25741868
- MERTK (MER proto-oncogene, tyrosine kinase): treatment, ISO PMID:11592982
- NOS3 (nitric oxide synthase 3): ISO PMID:16209285 | treatment, ISO PMID:16209285
- CCL7 (C-C motif chemokine ligand 7): ISO PMID:16270028
- CFB (complement factor B): treatment, ISO PMID:21467172
- KCNJ10 (potassium inwardly rectifying channel subfamily J member 10): ISO PMID:22055109
- PRPH2 (peripherin 2): IAGP PMID:18050133; IAGP PMID:7862413; IAGP PMID:9052636; 2 more
- SOX2 (SRY-box transcription factor 2): ISO PMID:31933849
- FSCN2 (fascin actin-bundling protein 2, retinal): ISS from MouseDO
- CX3CR1 (C-X3-C motif chemokine receptor 1): EXP from CTD PMID:20361964; ISO PMID:22545116
- ESR2 (estrogen receptor 2): ISO PMID:19799898
- SH3RF1 (SH3 domain containing ring finger 1): ISO PMID:29713904
- RAX2 (retina and anterior neural fold homeobox 2): EXP from CTD PMID:15028672
- CRYGC (crystallin gamma C): ISO PMID:16602829
- KCNH8 (potassium voltage-gated channel subfamily H member 8): ISO PMID:29713904
- IFT172 (intraflagellar transport 172): ISS from MouseDO
- OFD1 (OFD1 centriole and centriolar satellite protein): ISO PMID:27196396
- BARD1 (BRCA1 associated RING domain 1): ISO PMID:29713904
- BAX (BCL2 associated X, apoptosis regulator): ISO PMID:24166353
- CCDC66 (coiled-coil domain containing 66): ISO from OMIA PMID:17327822
- RERE (arginine-glutamic acid dipeptide repeats): ISO PMID:33742727
- SLC4A3 (solute carrier family 4 member 3): ISO from OMIA PMID:21738669
- MT2A (metallothionein 2A): ISO PMID:23132798
- BCL2 (BCL2 apoptosis regulator): EXP from CTD PMID:8692941; ISO PMID:24166353 | treatment, IDA PMID:10704489
- PAK4 (p21 (RAC1) activated kinase 4): ISO PMID:16505058
- OPTN (optineurin): ISO PMID:20388642
- OCA2 (OCA2 melanosomal transmembrane protein): IAGP from ClinVar PMID:10905897
- HADHB (hydroxyacyl-CoA dehydrogenase trifunctional multienzyme complex subunit beta): IAGP from ClinVar PMID:25741868
- IL6ST (interleukin 6 cytokine family signal transducer): ISO PMID:19948961
- CRX (cone-rod homeobox): EXP from CTD PMID:9792858
- CLU (clusterin): treatment, ISO PMID:18085470
- PKD2 (polycystin 2, transient receptor potential cation channel): IMP PMID:16943309
- HFE (homeostatic iron regulator): ISO PMID:19715555
- SLC1A1 (solute carrier family 1 member 1): EXP from CTD PMID:28703795
- CP (ceruloplasmin): EXP from CTD PMID:12572680
- SLC6A6 (solute carrier family 6 member 6): IAGP from ClinVar PMID:25741868
- TFPI2 (tissue factor pathway inhibitor 2): IDA PMID:15184935
- CWC27 (CWC27 spliceosome associated cyclophilin): IAGP from ClinVar PMID:25741868
- TBX5 (T-box transcription factor 5): ISO PMID:29713904
- ROM1 (retinal outer segment membrane protein 1): ISO PMID:10802659
- ABCA4 (ATP binding cassette subfamily A member 4): IAGP from ClinVar PMID:10090887; IAGP from ClinVar PMID:10958761; IAGP from ClinVar PMID:17325179; 2 more
- NTF4 (neurotrophin 4): ISO from CTD PMID:34045544
- CDKN1A (cyclin dependent kinase inhibitor 1A): ISO PMID:29713904
- GPX4 (glutathione peroxidase 4): ISO PMID:34781030
- ACSL3 (acyl-CoA synthetase long chain family member 3): ISO PMID:34781030
- EDN1 (endothelin 1): ISO PMID:16129094; ISO PMID:22729434
- MT3 (metallothionein 3): ISO PMID:23132798
- RHO (rhodopsin): EXP from CTD PMID:27233447; ISO PMID:17525223
- ATG7 (autophagy related 7): exacerbates, ISO PMID:23341467
- CFH (complement factor H): ISO PMID:21467172
- GDNF (glial cell derived neurotrophic factor): EXP from CTD PMID:17935603
- BBS4 (Bardet-Biedl syndrome 4): severity, ISO PMID:23943788
- WDR36 (WD repeat domain 36): ISO PMID:20631153
- EPO (erythropoietin): treatment, ISO PMID:21421996
- HGF (hepatocyte growth factor): treatment, IDA PMID:15505072
- NMNAT1 (nicotinamide nucleotide adenylyltransferase 1): EXP from CTD PMID:22842230; IAGP from ClinVar PMID:20301475; ISS from MouseDO
- SERPINF1 (serpin family F member 1): treatment, IDA PMID:10600408
- VDR (vitamin D receptor): ISO PMID:29713904
- RPE65 (retinoid isomerohydrolase RPE65): EXP from CTD PMID:24849605
- LCK (LCK proto-oncogene, Src family tyrosine kinase): ISO PMID:29713904
- HDAC4 (histone deacetylase 4): treatment, IDA PMID:19131628
- PDE6B (phosphodiesterase 6B): EXP from CTD PMID:16123450; ISS from MouseDO
- NRL (neural retina leucine zipper): EXP from CTD PMID:15591106
- LCN2 (lipocalin 2): ameliorates, ISO PMID:30574656 | exacerbates, ISO PMID:30574656
- CEP290 (centrosomal protein 290): ISO PMID:16632484 | onset, ISO PMID:26936822
- BDNF (brain derived neurotrophic factor): ISO PMID:12764104; ISO PMID:17525224 | treatment, ISO PMID:12454046; ISO PMID:16123443
- ASNS (asparagine synthetase (glutamine-hydrolyzing)): ISO PMID:29713904
- RDH12 (retinol dehydrogenase 12): EXP from CTD PMID:16269441
- GUCY2F (guanylate cyclase 2F, retinal): ISO PMID:15718098
- ACVR1C (activin A receptor type 1C): ISO PMID:29713904
- RD3 (RD3 regulator of GUCY2D): IAGP PMID:17186464; ISO PMID:17186464
